Organism: Homo sapiens
Source: ChEA3 tissue library, other lower GI
Content: genes co-expressed with the factor in samples of this tissue

Co-expressed genes (300):
ZNF805, ZNF460, ARID2, WDR7, ZNF462, MYCBP2, HERC1, SCAF8, NUP205, SETD2, TRIP12, ANAPC1, BIRC6, USP24, USP34, CNOT1, DIP2B, NRIP1, ASH1L, ZBED6, NF1, DMXL2, BLTP1, ZNF407, DMXL1,
RNF169, RAPGEF2, ZMYM4, ICE1, CLTC, DST, NSD1, PCNX1, AHCTF1, APC, PRKDC, RIC1, SETX, NBAS, GPATCH2L, DYRK1A, ANKRD17, KLHL11, ANKRD50, PRR14L, NUP133, RTTN, DENND4C, CKAP5, MGA,
CDC42BPA, ATE1, EXOC2, EIF4B, FOCAD, LRBA, SPG11, STAG1, DOP1A, TASOR2, POLA1, TET1, PDE4DIP, PIK3R4, ECPAS, RAB3GAP2, UBR2, NBEA, TET2, EPG5, FAT1, ERCC6L2, N4BP2, FBXL4, SUSD1,
FER, AGO1, TRAPPC11, KIDINS220, PARP8, XRCC5, ITPR2, CLASP2, CDK6, MSH6, LRPPRC, UBR1, RALGAPA1, RLIM, DICER1, DSE, CBL, ALMS1, ERCC6, ZNF587B, RBM15, ZZZ3, ASCC3, CTNNB1, FBXW11,
PHF3, TULP4, TOPBP1, NIN, BLTP3B, ATF7IP, BACH1, MDN1, AC092881.1, JMJD1C, ADNP, USP32, DHX9, UBR3, ARHGAP5, ADGRL3, RLF, ZNF124, USP31, MYO1B, ZFYVE9, CBX5, KDM5B, HIVEP1, MBNL3,
EXOC6B, TAS2R46, AMER1, ZNF106, TP53BP2, KMT2A, CEP192, LRP6, MED13, INO80, AQR, ATG2B, ATP7A, NEGR1, DOCK1, LCORL, SBF2, COL10A1, ZNF134, ATP2B1, SMG1P3, MPDZ, ATF6, DNAJC13, CEP170,
KDM6A, KDM1A, POU2F1, ARFGEF2, SMAD2, USP38, CAND1, TCF20, EPRS1, FRY, ALS2, AHR, LCOR, IL1RAP, RAB3GAP1, MUSK, STXBP4, HUWE1, CEP350, SMCHD1, UBR5, DIAPH2, ZNF484, CLASP1, ATP11B,
MAP2K4, NCBP1, GLRX5, BRD10, HECTD1, FBXO38, ZNF91, HACD3, QSER1, BMPR2, ARHGAP42, AKT3, KIF1B, AC097721.1, GAPVD1, HIPK1, CH17-472G23.4, PTPRK, CHD8, NECTIN3, IPO5, ZNF417, REPS1, USP28, KLHL5,
SOS2, ARFGEF1, B3GALT2, CDC42EP3P1, ZNF148, OTULIN, PDS5A, RP11-391L3.5, DDX18P1, PHF20L1, RBM12, HEATR1, RP11-231N9.1, RP11-536C10.3, STXBP5, GAPDHP39, PPP6R3, WAPL, RPL7P14, SEC24B, RPL21P109, ZNF451, RFX7, HEATR5B, EPC2,
RP11-420A21.1, KIF13A, KLHL15, EIF4G2, ERBIN, TPR, NR2C2, CASK, MACF1, TANC2, LIN7C, MCMBP, RBM12B, ZNF518B, KNTC1, GNAI3, BMPR1A, RABEP1, POFUT3, SPRED1, CCND2, SP1, DYNC1H1, MKLN1, ZFX,
RIF1, HEATR5A, RICTOR, TAS2R30, NUP160, RELCH, YLPM1, CDK14, DOCK10, CSNK1A1, NIPBL, CRYBG3, NR3C1, CSDE1, BRWD3, SNX13, SP3, PRDM5, IARS1, OPA1, KAT6A, BRWD1, POMK, SETBP1, MLLT10,
DOCK4, RAPGEF6, SLC8A1, PARD3B, LRRC8C, EPB41L5, ZNF638, NUP98, HBS1L, RYK, ARIH1, TAS2R15P, BZW1P2, COPB2, NAB1, PANK3, FTH1P25, MCM9, GAB1, TAS2R50, ZNF644, RHOT1, RAB11FIP1P1, MRTFB, RP11-5N19.3

Transcription factor: ZNF792 (zinc finger protein 792)
